microRNA set: SLC25A12
Species: Homo sapiens
Database: miEAA, NPInter mature

microRNAs (26):
- hsa-miR-103a-2-5p
- hsa-miR-130b-3p
- hsa-miR-16-1-3p
- hsa-miR-191-3p
- hsa-miR-204-3p
- hsa-miR-211-3p
- hsa-miR-3189-3p
- hsa-miR-374b-3p
- hsa-miR-4286
- hsa-miR-4287
- hsa-miR-4301
- hsa-miR-548a-5p
- hsa-miR-548b-3p
- hsa-miR-548c-3p
- hsa-miR-548d-3p
- hsa-miR-548h-5p
- hsa-miR-548i
- hsa-miR-548j-5p
- hsa-miR-548w
- hsa-miR-559
- hsa-miR-605-5p
- hsa-miR-649
- hsa-miR-656-3p
- hsa-miR-765
- hsa-miR-766-3p
- hsa-miR-942-5p
